Organism: Homo sapiens
Source: Enrichr library Jensen COMPARTMENTS
Set type: proteins located in a subcellular compartment
Resource: http://compartments.jensenlab.org/

Genes (38):
- BLOC1S1 (biogenesis of lysosomal organelles complex 1 subunit 1)
- BLOC1S2 (biogenesis of lysosomal organelles complex 1 subunit 2)
- BLOC1S3 (biogenesis of lysosomal organelles complex 1 subunit 3)
- BLOC1S6 (biogenesis of lysosomal organelles complex 1 subunit 6)
- CCZ1 (CCZ1 vacuolar protein trafficking and biogenesis associated)
- CCZ1B (CCZ1B vacuolar protein trafficking and biogenesis associated)
- DNAJC6 (DnaJ heat shock protein family (Hsp40) member C6)
- DTNBP1 (dystrobrevin binding protein 1)
- HPS3 (HPS3 biogenesis of lysosomal organelles complex 2 subunit 1)
- HPS4 (HPS4 biogenesis of lysosomal organelles complex 3 subunit 2)
- HPS5 (HPS5 biogenesis of lysosomal organelles complex 2 subunit 2)
- HPS6 (HPS6 biogenesis of lysosomal organelles complex 2 subunit 3)
- KRT83 (keratin 83)
- LAMP1 (lysosome associated membrane protein 1)
- LYST (lysosomal trafficking regulator)
- MC1R (melanocortin 1 receptor)
- MLPH (melanophilin)
- MNT (MAX network transcriptional repressor)
- MREG (melanoregulin)
- MYO5A (myosin VA)
- OCA2 (OCA2 melanosomal transmembrane protein)
- OGA (O-GlcNAcase)
- PAX5 (paired box 5)
- PI4K2A (phosphatidylinositol 4-kinase type 2 alpha)
- PMEL (premelanosome protein)
- RAB27A (RAB27A, member RAS oncogene family)
- RAB32 (RAB32, member RAS oncogene family)
- RAB38 (RAB38, member RAS oncogene family)
- SLC15A4 (solute carrier family 15 member 4)
- SLC24A5 (solute carrier family 24 member 5)
- SLC45A2 (solute carrier family 45 member 2)
- SP6 (Sp6 transcription factor)
- TLR7 (toll like receptor 7)
- TYR (tyrosinase)
- TYRP1 (tyrosinase related protein 1)
- VPS33A (VPS33A core subunit of CORVET and HOPS complexes)
- ZBTB14 (zinc finger and BTB domain containing 14)
- ZIC1 (Zic family zinc finger 1)

Gene set: BLOC-2 complex
